# ZNF676 (zinc finger protein 676)

Organism: Homo sapiens
Source: ChEA3 tissue library, fibroblast
Content: genes co-expressed with the factor in samples of this tissue

Co-expressed genes (300):
ZNF729, VN1R85P, MSH6, BNIP3P31, BNIP3P30, ZNF208, MSH2, ZNF723, DHRS2, ZNF98, OR7E19P, ZFP30, ESCO2, SLC9A3P2, FTCD, ZNF479, AACSP1, ZNF699, SFTA3, RP11-73B8.2, ZNF492, ZNF727, BNIP3P36, ZNF728, ABCF2P2,
ZNF730, LRPPRC, OR7H1P, BNIP3P35, FRG2EP, VN1R88P, RNMT, NKX2-1, RP3-425C14.7, ZNF733P, CTC-260E6.7, ZNF679, PPM1B, AC004004.2, ZNF738, OR2L13, ZNF607, LIFR, THAP12P8, CCDC144NL, MARK2P11, PSG9, ZNF849P, C1QL4, RP11-561N12.2,
RPS15A, ZNF257, MEIOB, H1-6, ZNF736, CTB-31C7.3, CLCP1, BNIP3P39, MTCO3P35, CTD-2561J22.2, RP11-15H20.8, UBTFL3, SKP2, OR3D1P, ZNF542P, ZNF714, HLA-DPA3, TAS2R6P, NUCKS1, LMNB1, BCHE, H1-2, ADARB1, H2AZ2, FOXN2,
PCLO, STOX1, RP11-927P21.12, NKX2-8, INPP5F, CH17-53B9.2, DNAH11, PHB1P2, CCT5, RP6-149D17.1, ZNF560, NUP155, H1-4, TEX19, AC092664.1, H2BC27P, ZNF680P1, WFDC6, ZNF841, CAPN6, OR13K1P, MPP7, ANAPC1, KB-1907C4.2, MRGBP,
RP5-1155K23.4, DIDO1, PPIA, SALL3, BNIP3P29, GGA2, RP11-72I2.1, ICE1, GABRP, ZNF850, TICRR, MCM3, CLPTM1L, RP11-520B13.8, ARHGEF10, OR13G1, PGBD4P4, MRPS18AP1, MCM2, MIMS1, H2BC8, ALPG, H2AC19, ATP6V0E1P3, YTHDF1,
RPL31, SUMO2P2, KRT18P42, DPPA4, GID8, RP11-535M15.2, GTF2IP2, SPATA31C2, TDRKH, SLCO4A1, OR1C1, B3GALT5, DDX18, HLA-DPB2, ZNF695, FKBP1AP2, PEG3, H2BC18, H2AC13, RP11-753E22.3, NASP, RP11-255H23.2, LMNB2, H3C8, UBBP4,
CTD-3105H18.16, DEK, ZNF493, CBX5, TRIP13, RP11-312J18.5, KNTC1, PRKCE, DYRK1A, PSPC1, KLHL23, WDR74, RP11-10F11.3, RBM12, OR2X1P, ZNF431, H3C15, H3C14, NSD1, TPD52, MAGEB6, STRBP, VAPB, FBXL16, ZNF45,
POLA1, ZNF99, STARD7, TAS2R3, LSM14B, H2BC12, RP11-740C1.2, LEMD1, LIN28B, VWDE, KBTBD11-OT1, RP11-294C11.9, RP11-651K21.1, TOPBP1, SLC2A3P1, H1-3, DOCK2, LRRK1, RP3-375P9.2, AP000563.2, SRSF7, H3C10, H3C12, HELZ2, AC010975.2,
RPS4XP6, CKMT1A, DTL, LONRF2P1, ESRP1, PREPL, MESTP3, H2AC11, ZIK1, DNAJA1P6, MROH3P, NUP153, RP11-287J9.1, TDRP, STAU1, RBM38, RRP1, ZNF43, PROM1, CHD7, PAICS, RPL36A-HNRNPH2, FIGNL1, ANP32A, RRP1B,
RP11-191H23.1, LHX2, H2BC5, MCFD2, MED14, HNRNPAB, CDCA7L, FAM241B, SUPT16H, THADA, GON4L, PKMP1, TAF4, H3C3, CTD-3233P19.7, RP11-440D17.2, MYBL2, USP37, AC002310.11, NR6A1, NOS2, KLHL11, CLDN34, ZNF718, PRDM14,
OR4K7P, OGFR, NUP205, POU2F1, HSPD1, MAPK9, ATXN3, PPIAP31, RP11-313J2.1, EIF3B, AIF1, KRT18P33, RP11-5A11.2, NUCLEOLIN, SCGB3A2, GMPS, TTI1, TCFL5, UBE2MP1, AHCY, HMGN1, MTMR12, PRELID3BP2, SMCHD1, AC109631.1,
ZNF354C, C13orf42, ZNF418, SPIN4, FBXO11, RP11-501C14.9, XPO5, TRIM24, HMGB1P23, MCM7, RP11-255A11.4, RBPMS2, FAR2P2, RAN, FEM1A, RMI2, HMGB3, CTC-281F24.2, RP1-34B20.21, CCT6A, H1-5, SYT6, OR6X1, KRT18P25, HNRNPA3P14
